Organism: Homo sapiens
Source: Rat Genome Database disease ontology annotations
Evidence codes: IAGP association of genotype and phenotype

Genes annotated directly (1):
- BRAF (B-Raf proto-oncogene, serine/threonine kinase): IAGP from ClinVar PMID:16523510

Disease: Aortic Aneurysm, Giant Congenital
Identifier: DOID:9002883
Parent terms: is a aortic aneurysm
Child terms with annotated genes: PHACE Association (1)
